positive regulation of protein export from nucleus (GO:0046827)
Homo sapiens, miEAA, GO Annotations indirect mature

microRNAs (337):
hsa-let-7a-2-3p, hsa-let-7a-3p, hsa-let-7b-3p, hsa-let-7b-5p, hsa-let-7c-3p, hsa-let-7e-5p, hsa-let-7f-1-3p, hsa-let-7f-2-3p, hsa-let-7g-3p, hsa-miR-1-3p, hsa-miR-100-3p, hsa-miR-100-5p, hsa-miR-101-5p, hsa-miR-106a-5p, hsa-miR-10b-3p, hsa-miR-1180-3p, hsa-miR-1185-1-3p, hsa-miR-1185-2-3p, hsa-miR-1227-3p, hsa-miR-122b-5p, hsa-miR-1233-5p, hsa-miR-124-3p, hsa-miR-1246, hsa-miR-125b-5p, hsa-miR-1262,
hsa-miR-1266-3p, hsa-miR-1270, hsa-miR-1277-5p, hsa-miR-1278, hsa-miR-1285-3p, hsa-miR-1285-5p, hsa-miR-129-1-3p, hsa-miR-129-5p, hsa-miR-1293, hsa-miR-1297, hsa-miR-1304-3p, hsa-miR-130b-5p, hsa-miR-1343-3p, hsa-miR-142-3p, hsa-miR-143-3p, hsa-miR-146b-5p, hsa-miR-149-5p, hsa-miR-152-5p, hsa-miR-155-5p, hsa-miR-15a-5p, hsa-miR-15b-5p, hsa-miR-16-1-3p, hsa-miR-16-5p, hsa-miR-182-3p, hsa-miR-182-5p,
hsa-miR-183-5p, hsa-miR-186-5p, hsa-miR-18a-3p, hsa-miR-190a-3p, hsa-miR-1910-5p, hsa-miR-1914-3p, hsa-miR-193b-3p, hsa-miR-193b-5p, hsa-miR-194-3p, hsa-miR-195-5p, hsa-miR-199a-5p, hsa-miR-200c-5p, hsa-miR-203a-3p, hsa-miR-203a-5p, hsa-miR-203b-3p, hsa-miR-204-5p, hsa-miR-205-3p, hsa-miR-2053, hsa-miR-206, hsa-miR-208a-5p, hsa-miR-208b-5p, hsa-miR-21-5p, hsa-miR-218-5p, hsa-miR-221-3p, hsa-miR-223-5p,
hsa-miR-224-5p, hsa-miR-24-3p, hsa-miR-25-3p, hsa-miR-26a-1-3p, hsa-miR-26a-2-3p, hsa-miR-26a-5p, hsa-miR-26b-5p, hsa-miR-27a-3p, hsa-miR-297, hsa-miR-299-3p, hsa-miR-29a-3p, hsa-miR-29a-5p, hsa-miR-29b-3p, hsa-miR-302a-5p, hsa-miR-302b-5p, hsa-miR-302d-5p, hsa-miR-3065-3p, hsa-miR-30a-3p, hsa-miR-30a-5p, hsa-miR-30c-1-3p, hsa-miR-30c-2-3p, hsa-miR-30d-3p, hsa-miR-30e-3p, hsa-miR-31-5p, hsa-miR-3133,
hsa-miR-3149, hsa-miR-3163, hsa-miR-3165, hsa-miR-3170, hsa-miR-3173-3p, hsa-miR-3178, hsa-miR-3184-5p, hsa-miR-3187-5p, hsa-miR-3190-3p, hsa-miR-32-3p, hsa-miR-320a-3p, hsa-miR-323a-5p, hsa-miR-329-5p, hsa-miR-335-5p, hsa-miR-33a-3p, hsa-miR-346, hsa-miR-34a-5p, hsa-miR-3606-3p, hsa-miR-3613-5p, hsa-miR-363-5p, hsa-miR-365a-3p, hsa-miR-365b-3p, hsa-miR-3662, hsa-miR-3663-3p, hsa-miR-369-3p,
hsa-miR-3691-3p, hsa-miR-370-5p, hsa-miR-374a-5p, hsa-miR-374b-5p, hsa-miR-375-3p, hsa-miR-377-3p, hsa-miR-378a-5p, hsa-miR-378g, hsa-miR-383-3p, hsa-miR-3923, hsa-miR-3924, hsa-miR-3977, hsa-miR-409-3p, hsa-miR-409-5p, hsa-miR-410-3p, hsa-miR-423-5p, hsa-miR-425-5p, hsa-miR-4252, hsa-miR-4257, hsa-miR-4264, hsa-miR-4271, hsa-miR-4276, hsa-miR-4284, hsa-miR-4286, hsa-miR-4290,
hsa-miR-4307, hsa-miR-4314, hsa-miR-4328, hsa-miR-4433b-3p, hsa-miR-4445-5p, hsa-miR-4464, hsa-miR-4465, hsa-miR-4468, hsa-miR-4476, hsa-miR-4477a, hsa-miR-4483, hsa-miR-4486, hsa-miR-4491, hsa-miR-4495, hsa-miR-4540, hsa-miR-4643, hsa-miR-4657, hsa-miR-4683, hsa-miR-4691-3p, hsa-miR-4701-3p, hsa-miR-4711-3p, hsa-miR-4714-3p, hsa-miR-4725-3p, hsa-miR-4743-5p, hsa-miR-4748,
hsa-miR-4753-3p, hsa-miR-4760-3p, hsa-miR-4775, hsa-miR-4779, hsa-miR-4786-5p, hsa-miR-4789-5p, hsa-miR-4793-3p, hsa-miR-4797-3p, hsa-miR-483-3p, hsa-miR-484, hsa-miR-486-5p, hsa-miR-493-5p, hsa-miR-5002-5p, hsa-miR-5008-5p, hsa-miR-501-5p, hsa-miR-5011-5p, hsa-miR-508-5p, hsa-miR-5087, hsa-miR-5093, hsa-miR-511-3p, hsa-miR-513a-3p, hsa-miR-513a-5p, hsa-miR-513b-3p, hsa-miR-513c-3p, hsa-miR-5189-5p,
hsa-miR-5190, hsa-miR-5192, hsa-miR-5194, hsa-miR-542-3p, hsa-miR-548a-5p, hsa-miR-548ab, hsa-miR-548ad-5p, hsa-miR-548ae-5p, hsa-miR-548ak, hsa-miR-548am-5p, hsa-miR-548ap-5p, hsa-miR-548aq-5p, hsa-miR-548ar-5p, hsa-miR-548as-5p, hsa-miR-548au-5p, hsa-miR-548av-5p, hsa-miR-548ay-5p, hsa-miR-548az-5p, hsa-miR-548b-3p, hsa-miR-548b-5p, hsa-miR-548bb-5p, hsa-miR-548c-3p, hsa-miR-548c-5p, hsa-miR-548d-5p, hsa-miR-548h-5p,
hsa-miR-548i, hsa-miR-548j-5p, hsa-miR-548k, hsa-miR-548l, hsa-miR-548n, hsa-miR-548o-5p, hsa-miR-548t-5p, hsa-miR-548w, hsa-miR-548y, hsa-miR-550a-3p, hsa-miR-5581-3p, hsa-miR-559, hsa-miR-567, hsa-miR-5683, hsa-miR-569, hsa-miR-5690, hsa-miR-5692b, hsa-miR-5692c, hsa-miR-5693, hsa-miR-5696, hsa-miR-5697, hsa-miR-5699-5p, hsa-miR-579-3p, hsa-miR-580-5p, hsa-miR-597-3p,
hsa-miR-6079, hsa-miR-6083, hsa-miR-612, hsa-miR-613, hsa-miR-615-3p, hsa-miR-616-5p, hsa-miR-620, hsa-miR-6499-5p, hsa-miR-6500-3p, hsa-miR-6509-5p, hsa-miR-6512-3p, hsa-miR-653-5p, hsa-miR-664a-3p, hsa-miR-664b-3p, hsa-miR-668-3p, hsa-miR-671-5p, hsa-miR-6720-5p, hsa-miR-6721-5p, hsa-miR-6731-5p, hsa-miR-6734-5p, hsa-miR-6736-5p, hsa-miR-6738-5p, hsa-miR-6741-5p, hsa-miR-6742-3p, hsa-miR-6745,
hsa-miR-6756-5p, hsa-miR-6758-5p, hsa-miR-6766-5p, hsa-miR-6769a-5p, hsa-miR-6769b-5p, hsa-miR-6778-5p, hsa-miR-6780b-5p, hsa-miR-6782-3p, hsa-miR-6783-3p, hsa-miR-6783-5p, hsa-miR-6787-3p, hsa-miR-6788-5p, hsa-miR-6806-5p, hsa-miR-6809-3p, hsa-miR-6822-3p, hsa-miR-6825-5p, hsa-miR-6828-5p, hsa-miR-6838-3p, hsa-miR-6844, hsa-miR-6847-5p, hsa-miR-6849-3p, hsa-miR-6852-5p, hsa-miR-6855-5p, hsa-miR-6860, hsa-miR-6872-3p,
hsa-miR-6876-5p, hsa-miR-6878-5p, hsa-miR-6880-5p, hsa-miR-6891-5p, hsa-miR-7106-5p, hsa-miR-7155-5p, hsa-miR-7158-3p, hsa-miR-744-5p, hsa-miR-760, hsa-miR-765, hsa-miR-766-3p, hsa-miR-769-5p, hsa-miR-7703, hsa-miR-7847-3p, hsa-miR-8054, hsa-miR-8057, hsa-miR-8064, hsa-miR-8068, hsa-miR-8071, hsa-miR-8081, hsa-miR-8085, hsa-miR-8485, hsa-miR-873-5p, hsa-miR-874-5p, hsa-miR-876-3p,
hsa-miR-877-3p, hsa-miR-887-3p, hsa-miR-9-5p, hsa-miR-92a-3p, hsa-miR-92b-3p, hsa-miR-939-3p, hsa-miR-942-5p, hsa-miR-944, hsa-miR-96-5p, hsa-miR-98-3p, hsa-miR-98-5p, hsa-miR-99b-3p
